Organism: Homo sapiens
Source: ChEA3 tissue library, adipose
Content: genes co-expressed with the factor in samples of this tissue

Co-expressed genes (300):
ZNF146, SLC30A9, TGS1, ZNF614, USO1, CDC27, NAA50, NKAPD1, NOC3L, MYNN, ZC3H15, PUM3, TFAM, HAUS6, SMARCAD1, BBS7, EIF2S1, RSL1D1, UTP15, TAF2, ZZZ3, IFT74, ZBTB11, DHX29, ZNF197,
CHM, MTDH, PRPF40A, ZNF260, ORC3, MTREX, RLIG1, SERBP1, MIER3, ZNF184, RMP64, UTP23, SKIC3, HBS1L, MAK16, XRCC5, YME1L1, THUMPD3, PHAX, LEMD3, PPP4R2, RECQL, ABCE1, ZNF569, GTPBP10,
SMARCA5, RPAP3, INTS8, HELQ, ZNF227, RNMT, CDC40, ZNF420, TBK1, SRP72, FKTN, TRIM23, BZW1, ZBTB6, GNL2, LARS1, RBAK, CAND1, ZMYM1, EDEM3, NPM1, MSANTD4, CUL5, REEP3, VRK1,
METAP2, KIAA1586, USP47, CCNT1, MOB1A, PPAT, ELP1, TWF1, C2orf69, RANBP6, FASTKD2, AP1AR, SPAST, IMPACT, ERGIC2, ZFR, TBC1D23, POT1, LIN9, NGLY1, TAX1BP1, GTF2H3, MBD4, FBXO28, AASDHPPT,
SOCS4, DCAF13, NUP133, NDC1, ALKBH8, NIFK, SRFBP1, LRPPRC, RPF2, RARS1, STAM2, DDX10, LRIF1, ZNF12, PHF20L1, ANKRD13C, PIBF1, VPS50, TRIQK, TMF1, NSUN3, ZFP1, POLR2B, GTPBP4, PRKD3,
RPE, TRMT11, FBXO45, TRAPPC11, FNDC3A, ZBTB35, PLRG1, TBCE, PALB2, G2E3, ARL13B, TRMT5, LTN1, ELP2, TMTC3, ATP11C, DYNC1LI1, DIS3, ZNF597, HCFC2, COIL, KRR1, MATR3, CUL2, ZNF143,
SLF1, SLC35A5, METTL15, POLD3, BCCIP, ZBTB21, MAP9, ZNF468, IFT57, EIF2A, WASHC4, TTC27, ZDHHC20, ZNF92, DDX20, GMPS, ACBD3, CCDC25, AASDH, RBBP8, DPY19L4, MPHOSPH10, AP3B1, RIOK1, ZNF502,
DDX47, OTUD6B, IBTK, NUDCD1, SRPK1, ZNF613, ZNF770, PGM2, SOCS6, CCT6A, CNOT10, EXOC8, LRRC58, AMD1, SCFD1, THAP9, FSAF1, NAE1, WRN, TTC21B, SNX14, ZBTB1, USP38, DHX40, EFL1,
CCDC47, ZNF286A, IMPA1, ZNF354C, HLTF, LTV1, CARNMT1, RAB3GAP1, SPTY2D1, SSR1, ACAP2, SEC23IP, PMS1, MTRR, DNM1L, CEP290, ERI1, ZNF45, MED21, KDM1B, ATP6V1C1, FAM114A2, MIB1, NVL, YES1,
VEZT, CCNJ, FERRY3, RBM34, ZUP1, EFR3A, CAPRIN1, VTA1, IWS1, TRMT1L, IPO7, ZBTB33, TMA16, RFC1, G3BP2, TMX3, WDR47, AGPS, NUP58, KLHL42, EPRS1, TOPORS, ZNF17, ETAA1, NUDT21,
EXOC5, MAP3K7, SPTLC1, URI1, UFM1, DNAJC24, ANKIB1, TSLIG2, THUMPD2, NUP54, LARP1B, SMU1, GALNT4, LCORL, PAK1IP1, BCLAF1, TASOR2, MFAP3, DHX9, MTIF2, TSR1, SMC2, ZCCHC7, EIF3M, LRRC40,
ADD3, RSL24D1, BTBD1, COG6, ITCH, KLHL28, ZNF300, CDC123, PRPF4, UMAD1, TMED7, ABRAXAS2, CCDC43, MSH2, ELMOD2, ESF1, CAMSAP2, ATAD1, GTF2F2, CSE1L, BAZ1A, TOPBP1, DBF4, SLC4A1AP, GOLGA5

Transcription factor: CEBPZ (CCAAT enhancer binding protein zeta)
